# period

Organism: Homo sapiens
Source: Harmonizome dataset GeneRIF Biological Term Annotations
Set type: biological term
Association: gene-biological term associations from literature-supported statements describing functions of genes
Measurement: association by literature curation

Genes (286):
NR3C2 TP53 CDH1 ABCB1 TGFB2 TNFAIP3 MDK PER3 HCRT PRKCH TCF7L2 MET SLC25A4 HSPA6 CDC6 S100B VCAM1 IMPDH1 LRP1 NKX6-1 ASS1 KCNJ11 IGFBP3 CYP19A1 TNF
CREB1 GFAP NOS3 KMT2A HAMP C5 ZIC3 MTHFR CYBB MBL2 TPM2 NAMPT GHRL SLC25A13 AGO1 MAOA INHBA SMAD5 SNCA GIP ABCG2 ATP13A2 VRK1 COMT MC1R
SELE IL17A ACP5 VEGFA CLDN18 PTPN22 APC PGR AMH MYLK HIF1A HSPA1A CXCL1 MS4A1 GRM1 KRT8 TTR RS1 FGF21 NOTCH3 IGF2R PRL IL12A IGF1 PLAUR
CCN2 GABBR1 SOX2 CCR7 CYP3A4 NUCLEOLIN SLC12A5 HPRT1 NRG1 JPH1 RP1L1 GCG CKMT2 CRY1 ABCC8 GHSR MPO APOB MAP2 SWAP70 RORA XBP1 NOD2 BCL2 IGFBP5
PRKCZ NR3C1 AGT MIR15A GDF15 NCAM1 AK1 CDKN2A HTR5A SPP1 HSD3B1 SMAD1 TGFA BDNF C3 RAI1 CRP OPA1 SLC9A1 FGA GUCY2D CYP1A1 PTHLH SMURF2 LBP
NPM1 RXFP1 PER2 AQP2 COL2A1 RELN CALCA HLA-B CTSL FGF23 APOE CCND1 ACE2 LDLR APOA1 PF4 PLIN2 SFTPD JPH2 GCH1 F7 PDCD1 LPL CSNK1E MASP1
TIMELESS SERPING1 APP MKI67 TLR9 PDGFB FCN2 KCNQ2 IL21 NPPB FGFR2 HADHA EPO BOLA3 SCN5A FLT1 INHBB AHCY CD34 ANGPT2 VEGFC IL1R1 IL6 TNFSF14 ITGB3
HGF DUOX2 TNFRSF8 F2 TLR3 WNT4 C4BPA DRD2 TNNI3 PTPN6 LEPR IFNL3 METTL3 CXCL10 CD274 IL18 ROCK1 ABCA3 TNNT2 NPPA PON1 MIR584 FGFBP2 GSK3B AR
IL1B BMP2 AQP4 OPRM1 PPARG POU5F1 GLI3 INS KCNK3 TLR2 SLC6A4 ACVR2B ADIPOQ KCNE2 TLR7 PLAU ARMS2 ADAM12 TGFBR2 IGFBP1 CD14 HTR2C USP7 KRAS TYMS
IL10 HLA-G IGF1R TIMP1 MUC16 PAEP HSD17B1 MMP1 XPO1 SERPINA12 CAST CPB2 ONECUT1 TNFRSF1B ADORA3 PTGS2 LEP GNB3 CGA MMP9 ANGPT1 STAT3 SFTPB EDN1 IGF2
CRH IL1RN BGN IL6ST BCHE CYP3A5 KCNE1 ESR2 AVP TERT GH1 ATP1A1 RARA TFF1 KCNH2 OTC HNF1A GOLM1 CXCL8 MAMLD1 CHRNB2 CHST3 BGLAP SIRT2 ACVR2A
MEFV APOC3 BACE1 LEPQTL1 ALPP ITLN1 ICAM1 KCNQ1 TLR4 PYY SLC1A2
